# Set1C/COMPASS complex

Organism: Homo sapiens
Source: Harmonizome dataset GO Cellular Component Annotations 2023
Set type: cellular component
Association: gene-cellular component associations from curated gene annotations
Measurement: association by literature curation

A conserved protein complex that catalyzes methylation of histone H3. In Saccharomyces the complex contains Shg1p, Sdc1p, Swd1p, Swd2p, Swd3p, Spp1p, Bre2p, and the trithorax-related Set1p; in mammals it contains the catalytic subunit (SETD1A or SETD1B), WDR5, WDR82, RBBP5, ASH2L/ASH2, CXXC1/CFP1, HCFC1 and DPY30. (Gene Ontology, GO_0048188)

Genes (13):
SETD1A WDR82 DPY30 SETD1B HCFC1 CXXC1 BOD1L1 WDR5B HCFC2 RBBP5 BOD1 ASH2L WDR5

Link: http://amigo.geneontology.org/amigo/term/GO:0048188
